Urinary Bladder Neoplasms
Homo sapiens, miEAA, MNDR precursor

microRNAs (292):
hsa-mir-152, hsa-mir-25, hsa-mir-548b, hsa-mir-323b, hsa-mir-942, hsa-mir-134, hsa-mir-132, hsa-mir-4257, hsa-mir-557, hsa-mir-532, hsa-mir-146b, hsa-mir-630, hsa-mir-147b, hsa-mir-518b, hsa-mir-610, hsa-mir-599, hsa-mir-663a, hsa-mir-383, hsa-mir-301a, hsa-mir-342, hsa-mir-758, hsa-mir-625, hsa-mir-483, hsa-mir-297, hsa-mir-525,
hsa-mir-301b, hsa-mir-3196, hsa-mir-1183, hsa-mir-298, hsa-mir-571, hsa-mir-340, hsa-mir-622, hsa-mir-641, hsa-mir-30d, hsa-mir-627, hsa-mir-523, hsa-mir-484, hsa-mir-935, hsa-mir-545, hsa-mir-130a, hsa-mir-203a, hsa-mir-450b, hsa-mir-455, hsa-mir-384, hsa-mir-551a, hsa-mir-510, hsa-mir-933, hsa-mir-411, hsa-mir-502, hsa-mir-376b,
hsa-mir-520c, hsa-mir-1471, hsa-mir-3940, hsa-mir-1275, hsa-mir-1202, hsa-mir-519c, hsa-mir-500a, hsa-mir-1305, hsa-mir-1323, hsa-mir-575, hsa-mir-582, hsa-mir-2110, hsa-mir-544b, hsa-mir-765, hsa-mir-216a, hsa-mir-1228, hsa-mir-3186, hsa-mir-718, hsa-mir-1322, hsa-mir-527, hsa-mir-592, hsa-mir-374b, hsa-mir-600, hsa-mir-584, hsa-mir-1827,
hsa-mir-596, hsa-mir-491, hsa-mir-381, hsa-mir-33a, hsa-mir-4306, hsa-mir-615, hsa-mir-3151, hsa-mir-449c, hsa-mir-603, hsa-mir-509-1, hsa-mir-451a, hsa-mir-619, hsa-mir-423, hsa-mir-499b, hsa-mir-125a, hsa-mir-320e, hsa-mir-590, hsa-mir-337, hsa-mir-498, hsa-mir-92b, hsa-mir-1286, hsa-mir-410, hsa-mir-154, hsa-mir-382, hsa-mir-190b,
hsa-mir-611, hsa-mir-1299, hsa-mir-520g, hsa-mir-640, hsa-mir-614, hsa-mir-711, hsa-mir-299, hsa-mir-371a, hsa-mir-612, hsa-mir-505, hsa-mir-486-1, hsa-mir-661, hsa-mir-150, hsa-mir-1234, hsa-mir-1245b, hsa-mir-648, hsa-mir-561, hsa-mir-1260a, hsa-mir-1972-1, hsa-mir-520a, hsa-mir-1246, hsa-mir-593, hsa-mir-522, hsa-mir-938, hsa-mir-663b,
hsa-mir-650, hsa-mir-98, hsa-mir-500b, hsa-mir-506, hsa-mir-513c, hsa-mir-548c, hsa-mir-95, hsa-mir-151a, hsa-mir-501, hsa-mir-18b, hsa-mir-675, hsa-mir-487b, hsa-mir-608, hsa-mir-449b, hsa-mir-433, hsa-mir-873, hsa-mir-302f, hsa-mir-376c, hsa-mir-208b, hsa-mir-365b, hsa-mir-148b, hsa-mir-197, hsa-mir-602, hsa-mir-657, hsa-mir-339,
hsa-mir-302e, hsa-mir-422a, hsa-mir-32, hsa-mir-518f, hsa-mir-671, hsa-mir-216b, hsa-mir-504, hsa-mir-658, hsa-mir-517c, hsa-mir-636, hsa-mir-518e, hsa-mir-1287, hsa-mir-488, hsa-mir-379, hsa-mir-518c, hsa-mir-1303, hsa-mir-513b, hsa-mir-769, hsa-mir-1271, hsa-mir-520h, hsa-mir-487a, hsa-mir-1301, hsa-mir-302c, hsa-mir-485, hsa-mir-191,
hsa-mir-616, hsa-mir-3148, hsa-mir-589, hsa-mir-302d, hsa-mir-654, hsa-mir-564, hsa-mir-1256, hsa-mir-1249, hsa-mir-572, hsa-mir-490, hsa-mir-647, hsa-mir-1297, hsa-mir-489, hsa-mir-331, hsa-mir-595, hsa-mir-544a, hsa-mir-1290, hsa-mir-151b, hsa-mir-520f, hsa-mir-1273c, hsa-mir-766, hsa-mir-217, hsa-mir-326, hsa-mir-30a, hsa-mir-526b,
hsa-mir-577, hsa-mir-570, hsa-mir-660, hsa-mir-106b, hsa-mir-1915, hsa-mir-1909, hsa-mir-624, hsa-mir-448, hsa-mir-2355, hsa-mir-1245a, hsa-mir-569, hsa-mir-492, hsa-mir-1231, hsa-mir-369, hsa-mir-432, hsa-mir-605, hsa-mir-652, hsa-mir-211, hsa-mir-922, hsa-mir-208a, hsa-mir-1179, hsa-mir-421, hsa-mir-1258, hsa-mir-187, hsa-mir-30b,
hsa-mir-425, hsa-mir-1181, hsa-mir-124-3, hsa-mir-664a, hsa-mir-637, hsa-mir-2861, hsa-mir-767, hsa-mir-598, hsa-mir-346, hsa-mir-760, hsa-mir-617, hsa-mir-885, hsa-mir-377, hsa-mir-629, hsa-mir-628, hsa-mir-524, hsa-mir-323a, hsa-mir-1207, hsa-mir-3163, hsa-mir-198, hsa-mir-431, hsa-mir-633, hsa-mir-539, hsa-mir-1469, hsa-mir-567,
hsa-mir-508, hsa-mir-507, hsa-mir-632, hsa-mir-519b, hsa-mir-106a, hsa-mir-409, hsa-mir-499a, hsa-mir-659, hsa-mir-874, hsa-mir-181d, hsa-mir-635, hsa-mir-621, hsa-mir-1296, hsa-mir-662, hsa-mir-552, hsa-mir-520e, hsa-mir-655, hsa-mir-363, hsa-mir-181c, hsa-mir-638, hsa-mir-668, hsa-mir-454, hsa-mir-583, hsa-mir-1184-1, hsa-mir-33b,
hsa-mir-362, hsa-mir-29a, hsa-mir-136, hsa-mir-451b, hsa-mir-365a, hsa-mir-519d, hsa-mir-1266, hsa-mir-324, hsa-mir-330, hsa-mir-147a, hsa-mir-1293, hsa-mir-361, hsa-mir-190a, hsa-mir-591, hsa-mir-519e, hsa-mir-140, hsa-mir-744
